Organism: Homo sapiens
Source: miEAA, NPInter precursor

microRNAs (1):
- hsa-mir-150

microRNA set: NONHSAG004978
